Organism: Macaca mulatta
Source: Gene Ontology annotations
Aspect: molecular function
Evidence codes: IBA biological aspect of ancestor; IEA electronic annotation; ISS sequence or structural similarity

Genes annotated directly (5):
- HPGD (15-hydroxyprostaglandin dehydrogenase): enables, IEA; ISS
- PTGER3: enables, IEA; IBA
- PTGER1: enables, IBA; IEA
- PTGER4: enables, IBA; IEA; ISS
- PTGER2: enables, IBA; IEA

GO term: prostaglandin E receptor activity
Combining with prostaglandin E (PGE(2)) to initiate a change in cell activity.
Identifier: GO:0004957
Synonyms: PGE(2) receptor activity
Parent terms: is a prostaglandin receptor activity
